Cell type: Faps, Muscle
Species: Mus musculus
Database: singleCellBase
Papers: Temporal Dynamics and Heterogeneity of Cell Populations during Skeletal Muscle Regeneration | Degenerative and regenerative pathways underlying Duchenne muscular dystrophy revealed by single-nucleus RNA sequencing
Tissue: Muscle

Markers, PMID 32248062 (1):
Pdgfra

Markers, PMID 33148801 (1):
Pdgfra
